Organism: Homo sapiens
Source: Harmonizome dataset HuGE Navigator Gene-Phenotype Associations
Set type: phenotype
Association: gene-phenotype associations by automated GWAS curation
Measurement: genetic association by text-mining

Genes (120):
ABCG2, NR3C1, PTER, IRS1, INSIG2, NPY, GPX1, DOCK5, TGFB1, TMEM18, STEAP4, APOE, PNPLA3, LIPF, CPE, CYP19A1, LEPR, DGAT1, PRRC2A, NDN, NAMPT, PPARGC1A, SEC16B, IL18, OPRM1,
PPARA, PIK3CG, COMT, ACE, LIPA, RETN, FAAH, DIP2C, SIRT1, RIC3, KCNMA1, APOC3, CAPN10, MAF, CNR1, GHRL, IL15, MC3R, ADRB1, FAIM2, ADRA2A, INS, GNPDA2, LCORL, INPP1,
MC2R, UCP3, PPP1R3B, GNB3, TSLP, IFI30, SCARB1, ETV5, PTPN1, PYY, RREB1, TNF, NAPEPLD, NCAN, SLC17A1, DRD2, MICAL2, SERPINE1, GAD2, LYPLAL1, MTCH2, MC4R, NAP1L5, MCHR1, LIPE,
PPARG, SLC2A9, GHSR, KCTD15, MTHFR, ADRB3, UCP1, SH2B1, PYY2, SLC6A4, LEP, ADRB2, DIO2, GCKR, LDLR, PXDNL, AGTR1, CD163, NPY2R, TCF7L2, NEGR1, ADIPOR1, F5, AGT, ABCB1,
LPL, AQP7, NPC1, FABP2, FTO, UCP2, ENPP1, BDNF, HSD11B1, MC5R, CXCL9, CETP, NR0B2, IL6, DPP4, ADIPOQ, PRL, POMC, ESR1, FRAS1

Gene list: Obesity, Morbid
